Relations of Homo sapiens MTRFR in MSigDB transcription factor motif sets, through Pathway Commons

MTRFR has its expression controlled by MYB; NF1; NKX2-1; NRF1; PITX2; RXRB; ZEB1.